Organism: Homo sapiens
Source: IntOGen compendium of mutational cancer drivers (part 1 of 2)

In ANGS (27):
ARID1B NOTCH1 FAT3 KDR RET TP53 TRRAP ZBTB48 PTEN EP300 NRAS PIK3CA ANK1 PDGFRB NTRK2 ABCC4 POT1 RNF213 PTPRB FAT1 NF1 PLCG1 HRAS ERG FLT4
TSC2 PTCH1

In UCEC (71):
- FLT4 (fms related receptor tyrosine kinase 4)
- CHD4 (chromodomain helicase DNA binding protein 4)
- FGFR4 (fibroblast growth factor receptor 4)
- ABL2 (ABL proto-oncogene 2, non-receptor tyrosine kinase)
- FAM135B (family with sequence similarity 135 member B)
- MECOM (MDS1 and EVI1 complex locus)
- PIK3CA (phosphatidylinositol-4,5-bisphosphate 3-kinase catalytic subunit alpha)
- ARID1A (AT-rich interaction domain 1A)
- POLQ (DNA polymerase theta)
- DICER1 (dicer 1, ribonuclease III)
- MYCN (MYCN proto-oncogene, bHLH transcription factor)
- FAT1 (FAT atypical cadherin 1)
- MED12 (mediator complex subunit 12)
- SETDB1 (SET domain bifurcated histone lysine methyltransferase 1)
- ACVR2A (activin A receptor type 2A)
- PPP2R1A (protein phosphatase 2 scaffold subunit Aalpha)
- PBRM1 (polybromo 1)
- NRAS (NRAS proto-oncogene, GTPase)
- FGFR2 (fibroblast growth factor receptor 2)
- BIRC6 (baculoviral IAP repeat containing 6)
- KMT2D (lysine methyltransferase 2D)
- ACVR1 (activin A receptor type 1)
- MAP3K1 (mitogen-activated protein kinase kinase kinase 1)
- RNF213 (ring finger protein 213)
- PIK3R1 (phosphoinositide-3-kinase regulatory subunit 1)
- SOX17 (SRY-box transcription factor 17)
- CTCF (CCCTC-binding factor)
- NCKIPSD (NCK interacting protein with SH3 domain)
- RNF43 (ring finger protein 43)
- KMT2C (lysine methyltransferase 2C)
- FOXA2 (forkhead box A2)
- SPOP (speckle type BTB/POZ protein)
- AKT1 (AKT serine/threonine kinase 1)
- ATF7IP (activating transcription factor 7 interacting protein)
- PTPN13 (protein tyrosine phosphatase non-receptor type 13)
- ARID1B (AT-rich interaction domain 1B)
- ERBB3 (erb-b2 receptor tyrosine kinase 3)
- PTEN (phosphatase and tensin homolog)
- INPPL1 (inositol polyphosphate phosphatase like 1)
- ING1 (inhibitor of growth family member 1)
- RB1 (RB transcriptional corepressor 1)
- MAX (MYC associated transcriptional regulator X)
- NSD1 (nuclear receptor binding SET domain protein 1)
- ESR1 (estrogen receptor 1)
- LZTR1 (leucine zipper like post translational regulator 1)
- CSMD3 (CUB and Sushi multiple domains 3)
- CDH10 (cadherin 10)
- ATM (ATM serine/threonine kinase)
- KRAS (KRas proto-oncogene, GTPase)
- RRAS2 (RAS related 2)
- RBM39 (RNA binding motif protein 39)
- FBXW7 (F-box and WD repeat domain containing 7)
- ABL1 (ABL proto-oncogene 1, non-receptor tyrosine kinase)
- BCOR (BCL6 corepressor)
- EIF1AX (eukaryotic translation initiation factor 1A X-linked)
- CTNNB1 (catenin beta 1)
- ARHGAP35 (Rho GTPase activating protein 35)
- ERBB2 (erb-b2 receptor tyrosine kinase 2)
- ZFHX3 (zinc finger homeobox 3)
- BRAF (B-Raf proto-oncogene, serine/threonine kinase)
- TP53 (tumor protein p53)
- CDC73 (cell division cycle 73)
- AKAP9 (A-kinase anchoring protein 9)
- U2AF1 (U2 small nuclear RNA auxiliary factor 1)
- NFE2L2 (NFE2 like bZIP transcription factor 2)
- CCND1 (cyclin D1)
- SOS1 (SOS Ras/Rac guanine nucleotide exchange factor 1)
- LSM14A (LSM14A mRNA processing body assembly factor)
- STAG2 (STAG2 cohesin complex component)
- JAK1 (Janus kinase 1)
- MTOR (mechanistic target of rapamycin kinase)

In BRCA (118):
MAP2K4, PLAG1, EGFR, MED23, CTCF, ATP2B3, ALK, NUMA1, ARHGEF12, JAK1, SMARCD1, ACVR1B, SPEN, SETDB1, AKAP9, CSPG4, DNMT3A, DDX3X, CBFB, NOTCH2, ARID1A, CDKN1B, BRCA1, MYH11, ERBB3,
GNAS, RUNX1, CSF1R, BIRC6, FBXW7, H3C2, MEN1, ERBB2, USP6, CYLD, ZMYM3, CSMD3, KLF4, ZFHX3, CASP8, PIK3CA, CDKN2A, PIK3R1, FAT4, ATP1A1, UBR5, PREX2, KMT2D, FUBP1, CLTC,
NCOR2, LATS1, GATA3, CREBBP, EPHA3, CUX1, CHEK2, BRAF, CD209, FAT3, KMT5A, ATM, AKT1, NCOR1, PTPRD, AFDN, KDM6A, KAT6B, TP53, MTOR, FAT1, AR, ARHGAP35, TBX3, PTEN,
MYO5A, BRCA2, CDH1, FGFR2, CACNA1D, FOXA1, JAK2, KMT2C, NF1, MYH9, ARID1B, NTRK1, HOXC13, TSC1, ETV1, POLD1, SMAD4, BAP1, RHPN2, ELN, SF3B1, KDR, NOTCH1, MECOM, HRAS,
HSP90AA1, RGS7, EIF4A2, MAX, KRAS, TBL1XR1, LRP1B, ESR1, MAP3K1, ERBB4, RB1, ASXL1, ABL2, NBEA, PPM1D, FOXP1, EP300, ZXDB

In OVT (54):
FGFR1, BRCA1, CDK12, PTPRB, ROS1, WWTR1, PTEN, PIK3CA, BRAF, PIK3R1, KMT2A, NRAS, ARHGAP35, NBEA, KMT2C, ARID2, PALB2, ARID1A, TP53, KDM5C, MYH9, GPC5, NUTM1, CTNND2, PTPRT,
JAK1, NOTCH1, RNF43, NF2, ATRX, LATS1, CARD11, PPP2R1A, ZNF521, KMT2D, PTPRD, STAT5B, KRAS, RB1, ELL, LRP1B, ERBB2, BRCA2, CTNNB1, SMARCA4, CSMD3, PREX2, NF1, CREBBP, FOXL2,
FAT1, TNC, ACKR3, SETD1B

In AML (71):
APC SPEN ETV5 MYH11 JAK2 TET2 DDB2 PCMTD1 PRDM1 BCOR FAT1 IDH1 RUNX1 CEBPA U2AF2 PTPN11 FGD5 CCND2 IKZF1 CBL MAML2 IDH2 NF1 HLA-A THRAP3
LRP1B NOTCH2 USP6 TP53 KRAS KIT FOXO3 FAT4 SRSF2 ARHGAP35 EZH2 KMT2C NT5C3A BCLAF1 GATA2 FLG FLT3 NCAPH PHF6 MYC ASXL1 CSF3R ZCRB1 HCAR3 WT1
MUC6 SLC34A2 SIRPA CCNT1 SMC1A DNMT3A UBR5 ELF4 BCORL1 PTK6 ZRSR2 ASXL2 STAG2 TNC ACSL3 NKTR RAD21 NRAS SF3B1 SUZ12 U2AF1

In LIPO (6):
ACSL6 PTEN TP53 PIK3CA MB21D2 RB1

In GBM (48):
ACSM3, AR, ARID1A, ATRX, AXIN1, BCL11B, BCOR, BRAF, CDKN2A, COL1A1, CSMD3, DCAF12L2, EGFR, EWSR1, FAT4, FGFR1, FGFR4, IDH1, KMT2D, KNL1, LRP1B, LZTR1, MAP3K1, MED12, MYCN,
NF1, NRAS, NVL, PCM1, PDGFRA, PIK3CA, PIK3CB, PIK3R1, PTEN, PTPN11, QKI, RAD50, RB1, RNF213, RPL5, RUNX1, STAG2, TAL2, TCF12, TET1, TP53, UBXN11, ZEB1

In HGGNOS (17):
- ACVR1 (activin A receptor type 1)
- ASXL1 (ASXL transcriptional regulator 1)
- ATRX (ATRX chromatin remodeler)
- BCORL1 (BCL6 corepressor like 1)
- BRAF (B-Raf proto-oncogene, serine/threonine kinase)
- CDKN2C (cyclin dependent kinase inhibitor 2C)
- EGFR (epidermal growth factor receptor)
- H3-3A (H3.3 histone A)
- IDH1 (isocitrate dehydrogenase (NADP(+)) 1)
- KMT2D (lysine methyltransferase 2D)
- NCOR2 (nuclear receptor corepressor 2)
- PDGFRA (platelet derived growth factor receptor alpha)
- PIK3CA (phosphatidylinositol-4,5-bisphosphate 3-kinase catalytic subunit alpha)
- PPM1D (protein phosphatase, Mg2+/Mn2+ dependent 1D)
- PTEN (phosphatase and tensin homolog)
- SIRPA (signal regulatory protein alpha)
- TP53 (tumor protein p53)

In HNSC (72):
MAPK1, SDCBP, KMT2C, ASXL1, HLA-A, RASA1, FAM135B, KIF5B, NF2, PTEN, PTPRT, AKAP9, LRP1B, EP300, HLA-B, TGFBR2, TP63, SETD1B, GATA2, FAT3, NOTCH2, MYH9, PIK3R1, AJUBA, SMAD4,
CSF3R, FAT1, FBLN2, CASP8, NOTCH1, ZMYM3, CCND1, B2M, NF1, NCOR1, CHD4, PIK3CA, ROS1, CYLD, MIB2, TP53, NFE2L2, FBXW7, CIITA, ARID2, CTNNA2, HRAS, DDX3X, NSD1, ELK4,
TRRAP, ACVR1, CTCF, BRD4, FGFR3, MYH11, SMARCA4, BIRC6, KDM5C, RB1, PRKCB, SETDB1, RHOA, MB21D2, BRCA2, MPL, KMT2D, CDKN2A, CSMD3, KDM6A, RAC1, CREBBP

In COAD (42):
- ACVR1B (activin A receptor type 1B)
- AMER1 (APC membrane recruitment protein 1)
- ANK1 (ankyrin 1)
- APC (APC regulator of Wnt signaling pathway)
- AR (androgen receptor)
- ARID1A (AT-rich interaction domain 1A)
- ASXL1 (ASXL transcriptional regulator 1)
- ATM (ATM serine/threonine kinase)
- BCL9 (BCL9 transcription coactivator)
- BCL9L (BCL9 like)
- BRAF (B-Raf proto-oncogene, serine/threonine kinase)
- CDH11 (cadherin 11)
- CDKN2A (cyclin dependent kinase inhibitor 2A)
- CHD4 (chromodomain helicase DNA binding protein 4)
- CSMD3 (CUB and Sushi multiple domains 3)
- CTNNB1 (catenin beta 1)
- DCAF12L2 (DDB1 and CUL4 associated factor 12 like 2)
- ETV1 (ETS variant transcription factor 1)
- FAT3 (FAT atypical cadherin 3)
- FBXW7 (F-box and WD repeat domain containing 7)
- HLA-A (major histocompatibility complex, class I, A)
- KMT2C (lysine methyltransferase 2C)
- KRAS (KRas proto-oncogene, GTPase)
- LRP1B (LDL receptor related protein 1B)
- MAP3K1 (mitogen-activated protein kinase kinase kinase 1)
- NBEA (neurobeachin)
- NRAS (NRAS proto-oncogene, GTPase)
- PCBP1 (poly(rC) binding protein 1)
- PIK3CA (phosphatidylinositol-4,5-bisphosphate 3-kinase catalytic subunit alpha)
- PIK3R1 (phosphoinositide-3-kinase regulatory subunit 1)
- PREX2 (phosphatidylinositol-3,4,5-trisphosphate dependent Rac exchange factor 2)
- RNF43 (ring finger protein 43)
- ROBO2 (roundabout guidance receptor 2)
- SETDB1 (SET domain bifurcated histone lysine methyltransferase 1)
- SMAD2 (SMAD family member 2)
- SMAD4 (SMAD family member 4)
- SMARCA4 (SWI/SNF related BAF chromatin remodeling complex subunit ATPase 4)
- SOX9 (SRY-box transcription factor 9)
- TCF7L2 (transcription factor 7 like 2)
- TET1 (tet methylcytosine dioxygenase 1)
- TP53 (tumor protein p53)
- TSHR (thyroid stimulating hormone receptor)

In COADREAD (82):
- ACVR1B (activin A receptor type 1B)
- ACVR2A (activin A receptor type 2A)
- AFDN (afadin, adherens junction formation factor)
- AKT1 (AKT serine/threonine kinase 1)
- AMER1 (APC membrane recruitment protein 1)
- ANK1 (ankyrin 1)
- APC (APC regulator of Wnt signaling pathway)
- ARID1A (AT-rich interaction domain 1A)
- ARID1B (AT-rich interaction domain 1B)
- ATM (ATM serine/threonine kinase)
- BCL9 (BCL9 transcription coactivator)
- BCL9L (BCL9 like)
- BCOR (BCL6 corepressor)
- BCORL1 (BCL6 corepressor like 1)
- BIRC6 (baculoviral IAP repeat containing 6)
- BRAF (B-Raf proto-oncogene, serine/threonine kinase)
- CARD11 (caspase recruitment domain family member 11)
- CDKN2A (cyclin dependent kinase inhibitor 2A)
- CEP89 (centrosomal protein 89)
- CSMD3 (CUB and Sushi multiple domains 3)
- CTNNA1 (catenin alpha 1)
- CTNNB1 (catenin beta 1)
- CYLD (CYLD lysine 63 deubiquitinase)
- DCC (DCC netrin 1 receptor)
- DICER1 (dicer 1, ribonuclease III)
- DUSP16 (dual specificity phosphatase 16)
- EGFR (epidermal growth factor receptor)
- ELF3 (E74 like ETS transcription factor 3)
- EP300 (EP300 lysine acetyltransferase)
- EPHA7 (EPH receptor A7)
- ERBB2 (erb-b2 receptor tyrosine kinase 2)
- ERBB3 (erb-b2 receptor tyrosine kinase 3)
- ERBB4 (erb-b2 receptor tyrosine kinase 4)
- FAT3 (FAT atypical cadherin 3)
- FAT4 (FAT atypical cadherin 4)
- FBXW7 (F-box and WD repeat domain containing 7)
- GNAS (GNAS complex locus)
- GRIN2A (glutamate ionotropic receptor NMDA type subunit 2A)
- HRAS (HRas proto-oncogene, GTPase)
- ING1 (inhibitor of growth family member 1)
- KMT2C (lysine methyltransferase 2C)
- KRAS (KRas proto-oncogene, GTPase)
- LRP1B (LDL receptor related protein 1B)
- MAP2K4 (mitogen-activated protein kinase kinase 4)
- MAP3K1 (mitogen-activated protein kinase kinase kinase 1)
- MTOR (mechanistic target of rapamycin kinase)
- MYH9 (myosin heavy chain 9)
- NBEA (neurobeachin)
- NCOR2 (nuclear receptor corepressor 2)
- NF1 (neurofibromin 1)
- NIN (ninein)
- NRAS (NRAS proto-oncogene, GTPase)
- PARP4 (poly(ADP-ribose) polymerase family member 4)
- PBRM1 (polybromo 1)
- PCBP1 (poly(rC) binding protein 1)
- PIK3CA (phosphatidylinositol-4,5-bisphosphate 3-kinase catalytic subunit alpha)
- PIK3R1 (phosphoinositide-3-kinase regulatory subunit 1)
- PPP2R1A (protein phosphatase 2 scaffold subunit Aalpha)
- PRKD1 (protein kinase D1)
- PTEN (phosphatase and tensin homolog)
- PTPN11 (protein tyrosine phosphatase non-receptor type 11)
- RBM10 (RNA binding motif protein 10)
- RNF43 (ring finger protein 43)
- RNF6 (ring finger protein 6)
- ROBO2 (roundabout guidance receptor 2)
- RRN3 (RNA polymerase I transcription factor RRN3)
- RSPO2 (R-spondin 2)
- SIRPA (signal regulatory protein alpha)
- SLC34A2 (solute carrier family 34 member 2)
- SMAD2 (SMAD family member 2)
- SMAD3 (SMAD family member 3)
- SMAD4 (SMAD family member 4)
- SMARCA4 (SWI/SNF related BAF chromatin remodeling complex subunit ATPase 4)
- SOX9 (SRY-box transcription factor 9)
- TAF1L (TATA-box binding protein associated factor 1 like)
- TBX3 (T-box transcription factor 3)
- TCF7L2 (transcription factor 7 like 2)
- TGFBR2 (transforming growth factor beta receptor 2)
- TGIF1 (TGFB induced factor homeobox 1)
- TP53 (tumor protein p53)
- TSC1 (TSC complex subunit 1)
- USP6 (ubiquitin specific peptidase 6)

In LUAD (77):
- ACVR1B (activin A receptor type 1B)
- AFF3 (ALF transcription elongation factor 3)
- ANK1 (ankyrin 1)
- APC (APC regulator of Wnt signaling pathway)
- ARAF (A-Raf proto-oncogene, serine/threonine kinase)
- ARID1A (AT-rich interaction domain 1A)
- ARID2 (AT-rich interaction domain 2)
- ATF7IP (activating transcription factor 7 interacting protein)
- ATM (ATM serine/threonine kinase)
- BCOR (BCL6 corepressor)
- BIRC6 (baculoviral IAP repeat containing 6)
- BRAF (B-Raf proto-oncogene, serine/threonine kinase)
- CBLB (Cbl proto-oncogene B)
- CDH10 (cadherin 10)
- CDKN2A (cyclin dependent kinase inhibitor 2A)
- CIC (capicua transcriptional repressor)
- CMTR2 (cap methyltransferase 2)
- CRLF2 (cytokine receptor like factor 2)
- CSMD3 (CUB and Sushi multiple domains 3)
- CTNNA2 (catenin alpha 2)
- CTNNB1 (catenin beta 1)
- CTNND2 (catenin delta 2)
- CUX1 (cut like homeobox 1)
- DCAF12L2 (DDB1 and CUL4 associated factor 12 like 2)
- EGFR (epidermal growth factor receptor)
- EP300 (EP300 lysine acetyltransferase)
- EPHA7 (EPH receptor A7)
- ERBB2 (erb-b2 receptor tyrosine kinase 2)
- FAT4 (FAT atypical cadherin 4)
- FBXW7 (F-box and WD repeat domain containing 7)
- FLCN (folliculin)
- FLT4 (fms related receptor tyrosine kinase 4)
- GNAS (GNAS complex locus)
- KDM5C (lysine demethylase 5C)
- KDR (kinase insert domain receptor)
- KEAP1 (kelch like ECH associated protein 1)
- KMT2C (lysine methyltransferase 2C)
- KRAS (KRas proto-oncogene, GTPase)
- LRP1B (LDL receptor related protein 1B)
- MACC1 (MET transcriptional regulator MACC1)
- MAP2K1 (mitogen-activated protein kinase kinase 1)
- MET (MET proto-oncogene, receptor tyrosine kinase)
- MGA (MAX dimerization protein MGA)
- NBEA (neurobeachin)
- NCOA2 (nuclear receptor coactivator 2)
- NCOR1 (nuclear receptor corepressor 1)
- NF1 (neurofibromin 1)
- NFKBIE (NFKB inhibitor epsilon)
- NOTCH1 (notch receptor 1)
- NRAS (NRAS proto-oncogene, GTPase)
- PARP4 (poly(ADP-ribose) polymerase family member 4)
- PBRM1 (polybromo 1)
- PER3 (period circadian regulator 3)
- PHF6 (PHD finger protein 6)
- PIK3CA (phosphatidylinositol-4,5-bisphosphate 3-kinase catalytic subunit alpha)
- PPM1D (protein phosphatase, Mg2+/Mn2+ dependent 1D)
- PTEN (phosphatase and tensin homolog)
- RB1 (RB transcriptional corepressor 1)
- RBM10 (RNA binding motif protein 10)
- RBM15 (RNA binding motif protein 15)
- RGS7 (regulator of G protein signaling 7)
- RHPN2 (rhophilin Rho GTPase binding protein 2)
- RPL5 (ribosomal protein L5)
- SETD1B (SET domain containing 1B, histone lysine methyltransferase)
- SETD2 (SET domain containing 2, histone lysine methyltransferase)
- SLC34A2 (solute carrier family 34 member 2)
- SMAD4 (SMAD family member 4)
- SMARCA4 (SWI/SNF related BAF chromatin remodeling complex subunit ATPase 4)
- SPEN (spen family transcriptional repressor)
- STK11 (serine/threonine kinase 11)
- TP53 (tumor protein p53)
- TRRAP (transformation/transcription domain associated protein)
- TSC1 (TSC complex subunit 1)
- U2AF1 (U2 small nuclear RNA auxiliary factor 1)
- VAV1 (vav guanine nucleotide exchange factor 1)
- ZEB1 (zinc finger E-box binding homeobox 1)
- ZMYM3 (zinc finger MYM-type containing 3)

In PAAD (64):
GNAS CTNND2 DROSHA FAM135B ARID2 COL1A1 LRP1B KRAS PTPRT MARK2 SETD1B SF3B1 ARHGAP5 CUX1 KMT2A NFATC2 CDKN2A PIK3CA ATM SMARCA4 TGFBR2 BRCA2 KMT2C IRS4 BCOR
FBLN2 ACVR2A SMAD3 CXCR4 KMT2D KDM6A CTNNA2 BCORL1 FAT1 DCC CSMD3 FBXW7 ARID1A SETDB1 PTPRD FAT3 ALPK1 PEG3 NCOA1 LPA RBM10 COL6A6 LATS1 MAP2K4 U2AF1
SETD2 FMN2 KDM5C ARID1B FCRL4 ZNF521 NF2 TP53 RNF43 SMAD4 PTPN3 WT1 CDH10 ACVR1B

In CSCC (22):
- ZNF521 (zinc finger protein 521)
- HRAS (HRas proto-oncogene, GTPase)
- PTEN (phosphatase and tensin homolog)
- NOTCH1 (notch receptor 1)
- BRAF (B-Raf proto-oncogene, serine/threonine kinase)
- DICER1 (dicer 1, ribonuclease III)
- APC (APC regulator of Wnt signaling pathway)
- ARID2 (AT-rich interaction domain 2)
- CNTRL (centriolin)
- ARHGEF10 (Rho guanine nucleotide exchange factor 10)
- CASP8 (caspase 8)
- KMT2D (lysine methyltransferase 2D)
- LRP1B (LDL receptor related protein 1B)
- ELN (elastin)
- CDH1 (cadherin 1)
- PDGFRA (platelet derived growth factor receptor alpha)
- UBR5 (ubiquitin protein ligase E3 component n-recognin 5)
- TP53 (tumor protein p53)
- NOTCH2 (notch receptor 2)
- ACVR2A (activin A receptor type 2A)
- CDKN2A (cyclin dependent kinase inhibitor 2A)
- FAT1 (FAT atypical cadherin 1)

In HCC (111):
- ACVR2A (activin A receptor type 2A)
- AFF4 (ALF transcription elongation factor 4)
- AKAP9 (A-kinase anchoring protein 9)
- ALK (ALK receptor tyrosine kinase)
- APC (APC regulator of Wnt signaling pathway)
- ARID1A (AT-rich interaction domain 1A)
- ARID1B (AT-rich interaction domain 1B)
- ARID2 (AT-rich interaction domain 2)
- ATM (ATM serine/threonine kinase)
- AXIN1 (axin 1)
- BAP1 (BRCA1 associated deubiquitinase 1)
- BIRC6 (baculoviral IAP repeat containing 6)
- BRCA2 (BRCA2 DNA repair associated)
- BRD7 (bromodomain containing 7)
- CACNA1D (calcium voltage-gated channel subunit alpha1 D)
- CARD11 (caspase recruitment domain family member 11)
- CDH11 (cadherin 11)
- CDKN1A (cyclin dependent kinase inhibitor 1A)
- CDKN1B (cyclin dependent kinase inhibitor 1B)
- CDKN2A (cyclin dependent kinase inhibitor 2A)
- CIC (capicua transcriptional repressor)
- CLTC (clathrin heavy chain)
- CLTCL1 (clathrin heavy chain like 1)
- CREBBP (CREB binding lysine acetyltransferase)
- CSMD3 (CUB and Sushi multiple domains 3)
- CTNNA2 (catenin alpha 2)
- CTNNB1 (catenin beta 1)
- DCC (DCC netrin 1 receptor)
- DDR2 (discoidin domain receptor tyrosine kinase 2)
- DHX9 (DExH-box helicase 9)
- DNMT3A (DNA methyltransferase 3 alpha)
- EP300 (EP300 lysine acetyltransferase)
- EPHA7 (EPH receptor A7)
- ERBB4 (erb-b2 receptor tyrosine kinase 4)
- FAT4 (FAT atypical cadherin 4)
- FBLN2 (fibulin 2)
- FLT4 (fms related receptor tyrosine kinase 4)
- FUS (FUS DNA/RNA binding protein)
- GMPS (guanosine monophosphate synthase)
- GNAQ (G protein subunit alpha q)
- GNAS (GNAS complex locus)
- HNF1A (HNF1 homeobox A)
- HNRNPA2B1 (heterogeneous nuclear ribonucleoprotein A2/B1)
- IDH1 (isocitrate dehydrogenase (NADP(+)) 1)
- IL6ST (interleukin 6 cytokine family signal transducer)
- IL7R (interleukin 7 receptor)
- KDM6A (lysine demethylase 6A)
- KEAP1 (kelch like ECH associated protein 1)
- KLF4 (KLF transcription factor 4)
- KMT2A (lysine methyltransferase 2A)
- KMT2B (lysine methyltransferase 2B)
- KMT2C (lysine methyltransferase 2C)
- KMT2D (lysine methyltransferase 2D)
- KNL1 (kinetochore scaffold 1)
- KRAS (KRas proto-oncogene, GTPase)
- LEF1 (lymphoid enhancer binding factor 1)
- LRP1B (LDL receptor related protein 1B)
- LZTR1 (leucine zipper like post translational regulator 1)
- MAP2K4 (mitogen-activated protein kinase kinase 4)
- MAP3K1 (mitogen-activated protein kinase kinase kinase 1)
- MAPK1 (mitogen-activated protein kinase 1)
- MEN1 (menin 1)
- MTOR (mechanistic target of rapamycin kinase)
- MUC6 (mucin 6, oligomeric mucus/gel-forming (gene/pseudogene))
- MYO5A (myosin VA)
- N4BP2 (NEDD4 binding protein 2)
- NBEA (neurobeachin)
- NCOR2 (nuclear receptor corepressor 2)
- NF1 (neurofibromin 1)
- NF2 (NF2, moesin-ezrin-radixin like (MERLIN) tumor suppressor)
- NFE2L2 (NFE2 like bZIP transcription factor 2)
- NPM1 (nucleophosmin 1)
- NRAS (NRAS proto-oncogene, GTPase)
- PABPC1 (poly(A) binding protein cytoplasmic 1)
- PIK3CA (phosphatidylinositol-4,5-bisphosphate 3-kinase catalytic subunit alpha)
- PMS2 (PMS1 homolog 2, mismatch repair system component)
- PRDM2 (PR/SET domain 2)
- PREX2 (phosphatidylinositol-3,4,5-trisphosphate dependent Rac exchange factor 2)
- PTEN (phosphatase and tensin homolog)
- PTPRC (protein tyrosine phosphatase receptor type C)
- PTPRT (protein tyrosine phosphatase receptor type T)
- RANBP2 (RAN binding protein 2)
- RB1 (RB transcriptional corepressor 1)
- RGPD3 (RANBP2 like and GRIP domain containing 3)
- ROBO2 (roundabout guidance receptor 2)
- ROS1 (ROS proto-oncogene 1, receptor tyrosine kinase)
- RPL22 (ribosomal protein L22)
- RPS6KA3 (ribosomal protein S6 kinase A3)
- RUNX1T1 (RUNX1 partner transcriptional co-repressor 1)
- SDHA (succinate dehydrogenase complex flavoprotein subunit A)
- SETD2 (SET domain containing 2, histone lysine methyltransferase)
- SETDB1 (SET domain bifurcated histone lysine methyltransferase 1)
- SF3B1 (splicing factor 3b subunit 1)
- SMARCA4 (SWI/SNF related BAF chromatin remodeling complex subunit ATPase 4)
- SMO (smoothened, frizzled class receptor)
- TAL1 (TAL bHLH transcription factor 1, erythroid differentiation factor)
- TCF7L2 (transcription factor 7 like 2)
- TET1 (tet methylcytosine dioxygenase 1)
- TFG (trafficking from ER to golgi regulator)
- TOP1 (DNA topoisomerase I)
- TP53 (tumor protein p53)
- TPR (translocated promoter region, nuclear basket protein)
- TSC1 (TSC complex subunit 1)
- TSC2 (TSC complex subunit 2)
- USP6 (ubiquitin specific peptidase 6)
- USP8 (ubiquitin specific peptidase 8)
- USP9X (ubiquitin specific peptidase 9 X-linked)
- WNK2 (WNK lysine deficient protein kinase 2)
- ZFHX3 (zinc finger homeobox 3)
- ZNF429 (zinc finger protein 429)
- ZNF521 (zinc finger protein 521)

In PRAD (95):
ACVR2A, AKT1, ANK1, APC, AR, ARID1A, ARID1B, ASXL1, ATM, BARD1, BCLAF1, BMP6, BRAF, BRCA2, BRD4, CAMTA1, CASZ1, CDK12, CDKN1B, CLTCL1, CNOT3, CSMD3, CTNNA2, CTNNB1, DCAF12L2,
DCC, EIF1AX, EPHA3, EPS15, ERBB3, ERBB4, FAM174B, FANCA, FAT1, FAT3, FAT4, FBLN2, FGD1, FOXA1, FOXP1, HRAS, IDH1, IL6ST, JAK1, KAT6B, KDM6A, KMT2A, KMT2C, KMT2D, KRAS,
LRP1B, LZTR1, MECOM, MED12, MGA, MYEOV, MYH11, NCOR1, NCOR2, NOTCH2, PAX5, PIK3CA, PIK3CB, PIK3R1, PREX2, PRKCB, PRKD1, PTEN, RB1, RBFOX1, RHOA, RNF213, RNF43, ROBO2, ROS1,
RUNX1T1, SETD2, SF3B1, SMAD4, SOX21, SPEN, SPOP, SUZ12, TFRC, TMPRSS2, TP53, TRIM24, U2AF1, USP6, USP9X, ZBTB16, ZFHX3, ZMYM2, ZMYM3, ZNF429

In STAD (74):
MAP2K7 BCL9 TSC1 TET1 NCOA2 ARID2 BCLAF1 PTEN KMT2C ATR CSMD3 FAT3 NF1 BMPR1A BCOR NTRK3 RB1 CD209 LRP1B ACVR2A CACNA1D EPHA3 CTNNB1 PPP3CA RNF43
ZNF814 ATM CDH11 TGFBR2 KDM6A ERBB2 CASP8 RHOA TOP2A AR FBXW7 TSC2 ITGAV APC RECQL4 RELA TRIM49C PIK3CA UBR5 PIK3R1 KMT2D SETD1B CDH1 FAT4 CDK12
PTPRT SMAD4 KRAS NBEA IL7R GSK3B U2AF1 PREX2 TP53 NIN PWWP2A BRAF BAP1 ERBB4 ARID1B ARID1A SMARCA4 NRG1 ERBB3 PBRM1 CDKN2A PRKCB ZCCHC8 ROS1

In PCM (53):
ADAMTS9 AR ARHGAP5 ATM BCL7A BRAF BTG1 CCND1 CDKN1B COL1A1 CXCR4 CYLD DIS3 DNMT3A EFTUD2 EGFR FGFR3 IDH1 IKBKB IRAK1 IRF1 IRF4 KDM5C KRAS LRP1B
MAF MAP3K1 MAX NFKBIA NRAS NSD2 PABPC1 PARP4 PIM1 PRDM1 PRDM16 PRKD2 PTPN11 RB1 RPL10 RPS3A SAMHD1 SETD2 SF3B1 SP140 TENT5C TET2 TP53 TRAF3 USP7
USP8 ZEB1 ZFHX3

In MEL (83):
ARID2, EPHA3, CTNND2, RET, SETD2, PBRM1, POT1, PTPRT, CSMD3, IDH1, CADM2, GNA11, ROBO2, ERBB4, CUX1, COL6A3, PLXNC1, DDX3X, FAT3, LIFR, MYH11, FAT4, PTEN, ESR1, CDK4,
MDGA2, CYP2C8, MECOM, KRAS, CDKN2A, MAP2K1, GRM3, COL1A1, BRD7, BRAF, NACA, CDK12, NSD1, KLF6, PREX2, POLQ, ATM, HLA-A, PTPRD, BCLAF1, RGS7, RPL5, PTPN6, KIT, DICER1,
QKI, NF2, APC, CNOT9, B2M, RAC1, UBR5, ATR, ELL, PTPRC, NF1, LRP1B, MLLT3, CTNNB1, CTNNA2, BRCA1, RB1, PPP6C, SF3B1, KMT2C, NRAS, WT1, TP53, PTPRB, NOTCH1,
RGPD3, PDCD1LG2, TRRAP, ERCC3, HSP90AB1, TP63, AFF1, RUNX1T1

In WDTC (42):
AFF3, AKT1, ARHGAP5, ARID1B, ARID2, ATM, BCR, BRAF, CDKN2A, COL2A1, CREBBP, CUX1, DGCR8, DNMT3A, EIF1AX, FAM135B, FAT3, FAT4, FGFR1, HIF1A, HRAS, KMT2A, KMT2C, KRAS, LRP1B,
MAP3K1, MEN1, NRAS, PABPC1, PDCD1LG2, PICALM, PIK3CA, PPP2R1A, PTCH1, PTEN, RET, STAG2, STK11, TP53, TSHR, USP9X, ZFHX3

In BCC (31):
- KNL1 (kinetochore scaffold 1)
- CASP8 (caspase 8)
- PPM1D (protein phosphatase, Mg2+/Mn2+ dependent 1D)
- FLT4 (fms related receptor tyrosine kinase 4)
- FAT1 (FAT atypical cadherin 1)
- PABPC1 (poly(A) binding protein cytoplasmic 1)
- MSN (moesin)
- KMT2C (lysine methyltransferase 2C)
- MYCN (MYCN proto-oncogene, bHLH transcription factor)
- SMO (smoothened, frizzled class receptor)
- LRP1B (LDL receptor related protein 1B)
- PPP6C (protein phosphatase 6 catalytic subunit)
- ARHGEF10L (Rho guanine nucleotide exchange factor 10 like)
- FAT4 (FAT atypical cadherin 4)
- CPEB3 (cytoplasmic polyadenylation element binding protein 3)
- AKAP9 (A-kinase anchoring protein 9)
- PTCH1 (patched 1)
- TP53 (tumor protein p53)
- NOTCH2 (notch receptor 2)
- LATS1 (large tumor suppressor kinase 1)
- ARHGAP35 (Rho GTPase activating protein 35)
- MYH9 (myosin heavy chain 9)
- PIK3CA (phosphatidylinositol-4,5-bisphosphate 3-kinase catalytic subunit alpha)
- CCDC6 (coiled-coil domain containing 6)
- PTPN14 (protein tyrosine phosphatase non-receptor type 14)
- CREBBP (CREB binding lysine acetyltransferase)
- NACA (nascent polypeptide associated complex subunit alpha)
- TOP1 (DNA topoisomerase I)
- KMT2D (lysine methyltransferase 2D)
- NOTCH1 (notch receptor 1)
- USP6 (ubiquitin specific peptidase 6)

In BLCA (93):
- CDH1 (cadherin 1)
- TP63 (tumor protein p63)
- PTEN (phosphatase and tensin homolog)
- NOTCH1 (notch receptor 1)
- GNA13 (G protein subunit alpha 13)
- NFE2L2 (NFE2 like bZIP transcription factor 2)
- PIK3CB (phosphatidylinositol-4,5-bisphosphate 3-kinase catalytic subunit beta)
- KMT2D (lysine methyltransferase 2D)
- CDKN2A (cyclin dependent kinase inhibitor 2A)
- CDKN1A (cyclin dependent kinase inhibitor 1A)
- PSIP1 (PC4 and SRSF1 interacting protein 1)
- STAG2 (STAG2 cohesin complex component)
- ZFP36L1 (ZFP36 like 1 zinc finger CCCH-type)
- BRD4 (bromodomain containing 4)
- MYH9 (myosin heavy chain 9)
- TRIP11 (thyroid hormone receptor interactor 11)
- POLE (DNA polymerase epsilon, catalytic subunit)
- ZFHX3 (zinc finger homeobox 3)
- TSC1 (TSC complex subunit 1)
- ATM (ATM serine/threonine kinase)
- PTPN13 (protein tyrosine phosphatase non-receptor type 13)
- RAP1B (RAP1B, member of RAS oncogene family)
- ELF3 (E74 like ETS transcription factor 3)
- CDK12 (cyclin dependent kinase 12)
- CASP8 (caspase 8)
- IRS4 (insulin receptor substrate 4)
- PIK3CA (phosphatidylinositol-4,5-bisphosphate 3-kinase catalytic subunit alpha)
- HRAS (HRas proto-oncogene, GTPase)
- TAF15 (TATA-box binding protein associated factor 15)
- LRIG3 (leucine rich repeats and immunoglobulin like domains 3)
- FBLN2 (fibulin 2)
- RNF213 (ring finger protein 213)
- SMARCA4 (SWI/SNF related BAF chromatin remodeling complex subunit ATPase 4)
- TSC2 (TSC complex subunit 2)
- CREBBP (CREB binding lysine acetyltransferase)
- TP53 (tumor protein p53)
- ZNF429 (zinc finger protein 429)
- NSD1 (nuclear receptor binding SET domain protein 1)
- PTPRK (protein tyrosine phosphatase receptor type K)
- KMT2C (lysine methyltransferase 2C)
- ARID1A (AT-rich interaction domain 1A)
- MTOR (mechanistic target of rapamycin kinase)
- HSPG2 (heparan sulfate proteoglycan 2)
- RAF1 (Raf-1 proto-oncogene, serine/threonine kinase)
- KLF5 (KLF transcription factor 5)
- ERCC2 (ERCC excision repair 2, TFIIH core complex helicase subunit)
- ERBB2 (erb-b2 receptor tyrosine kinase 2)
- DDB2 (damage specific DNA binding protein 2)
- HLA-A (major histocompatibility complex, class I, A)
- SNX29 (sorting nexin 29)
- ERBB4 (erb-b2 receptor tyrosine kinase 4)
- RXRA (retinoid X receptor alpha)
- ASXL1 (ASXL transcriptional regulator 1)
- NACA (nascent polypeptide associated complex subunit alpha)
- NF1 (neurofibromin 1)
- ARHGAP35 (Rho GTPase activating protein 35)
- PREX2 (phosphatidylinositol-3,4,5-trisphosphate dependent Rac exchange factor 2)
- FLT4 (fms related receptor tyrosine kinase 4)
- MEN1 (menin 1)
- BIRC6 (baculoviral IAP repeat containing 6)
- BRCA1 (BRCA1 DNA repair associated)
- ARHGAP5 (Rho GTPase activating protein 5)
- FBXW7 (F-box and WD repeat domain containing 7)
- NCOR1 (nuclear receptor corepressor 1)
- FGFR1 (fibroblast growth factor receptor 1)
- GRIN2A (glutamate ionotropic receptor NMDA type subunit 2A)
- BRCA2 (BRCA2 DNA repair associated)
- ARHGEF10 (Rho guanine nucleotide exchange factor 10)
- ASXL2 (ASXL transcriptional regulator 2)
- KDM6A (lysine demethylase 6A)
- ETV6 (ETS variant transcription factor 6)
- ARID1B (AT-rich interaction domain 1B)
- CHD2 (chromodomain helicase DNA binding protein 2)
- KRAS (KRas proto-oncogene, GTPase)
- GPAA1 (glycosylphosphatidylinositol anchor attachment 1)
- AKAP9 (A-kinase anchoring protein 9)
- RBM10 (RNA binding motif protein 10)
- KAT7 (lysine acetyltransferase 7)
- EP300 (EP300 lysine acetyltransferase)
- RHOA (ras homolog family member A)
- RB1 (RB transcriptional corepressor 1)
- CSMD3 (CUB and Sushi multiple domains 3)
- H3C2 (H3 clustered histone 2)
- IDH2 (isocitrate dehydrogenase (NADP(+)) 2)
- FGFR3 (fibroblast growth factor receptor 3)
- ERBB3 (erb-b2 receptor tyrosine kinase 3)
- NOTCH2 (notch receptor 2)
- KMT2A (lysine methyltransferase 2A)
- BRAF (B-Raf proto-oncogene, serine/threonine kinase)
- TRRAP (transformation/transcription domain associated protein)
- CYLD (CYLD lysine 63 deubiquitinase)
- FAT1 (FAT atypical cadherin 1)
- SF3B1 (splicing factor 3b subunit 1)

In CCRCC (46):
PBRM1, SETD2, ASXL1, PTEN, MET, TP53, RANBP2, ARHGEF10L, RAP1GDS1, STAG2, ERBB4, NF2, CDK12, PTPRK, SPEN, ARHGAP35, RNF213, CACNA1D, FAT3, LRP1B, KMT2D, DNMT3A, CLTC, MTOR, MSN,
ARHGEF12, KMT2C, SMARCA4, FLT4, KDM5C, CREBBP, PIK3CA, AKAP9, BAP1, BIRC6, CHD4, ATG7, ARID1B, MAP3K1, FAT1, ATM, TRRAP, ARID1A, TGFBR2, VHL, NF1

In ESCA (72):
- AKAP9 (A-kinase anchoring protein 9)
- APC (APC regulator of Wnt signaling pathway)
- ARID1A (AT-rich interaction domain 1A)
- ARID2 (AT-rich interaction domain 2)
- ASXL1 (ASXL transcriptional regulator 1)
- ATM (ATM serine/threonine kinase)
- AXIN1 (axin 1)
- BAP1 (BRCA1 associated deubiquitinase 1)
- CANT1 (calcium activated nucleotidase 1)
- CBL (Cbl proto-oncogene)

Gene list: Cancer driver genes, all tumour types
Child terms with annotated genes: Driver genes in ANGS (27); Driver genes in UCEC (71); Driver genes in BRCA (118); Driver genes in OVT (54); Driver genes in AML (71); Driver genes in LIPO (6); Driver genes in GBM (48); Driver genes in HGGNOS (17); Driver genes in HNSC (72); Driver genes in COAD (42); Driver genes in COADREAD (82); Driver genes in LUAD (77); Driver genes in PAAD (64); Driver genes in CSCC (22); Driver genes in HCC (111); Driver genes in PRAD (95); Driver genes in STAD (74); Driver genes in PCM (53); Driver genes in MEL (83); Driver genes in WDTC (42); Driver genes in BCC (31); Driver genes in BLCA (93); Driver genes in CCRCC (46); Driver genes in ESCA (72); Driver genes in SKCM (30); Driver genes in STOMACH (18); Driver genes in ALL (30); Driver genes in CESC (40); Driver genes in PROSTATE (30); Driver genes in SARCNOS (5); Driver genes in OS (14); Driver genes in NBL (28); Driver genes in NSCLC (45); Driver genes in SCLC (27); Driver genes in READ (15); Driver genes in WT (8); Driver genes in CHOL (63); Driver genes in MLYM (58); Driver genes in ANSC (14); Driver genes in EGC (11); Driver genes in ESCC (22); Driver genes in MT (12); Driver genes in NETNOS (9); Driver genes in UM (10); Driver genes in VULVA (13); Driver genes in DLBCLNOS (86); Driver genes in GBC (10); Driver genes in LMS (15); Driver genes in NPC (37); Driver genes in LUSC (77); Driver genes in UTUC (21); Driver genes in PLMESO (39); Driver genes in BL (25); Driver genes in CLLSLL (52); Driver genes in LGGNOS (42); Driver genes in LUNG (8); Driver genes in MBL (50); Driver genes in NHL (55); Driver genes in PANCREAS (29); Driver genes in PAST (42)
